Organism: Canis lupus familiaris
Source: Gene Ontology annotations
Aspect: biological process
Evidence codes: IBA biological aspect of ancestor; IEA electronic annotation

Genes annotated directly: involved in, IBA; IEA (6):
SLC39A7, SLC30A1, SLC30A3, SLC30A8, SLC30A10, SLC39A13

Genes annotated directly: involved in, IEA (16):
SLC11A1, SLC1A1, SLC30A2, SLC30A4, SLC30A9, SLC39A1, SLC39A10, SLC39A11, SLC39A2, SLC39A3, SLC39A4, SLC39A6, SLC39A8, SLC39A9, TRPM2, TRPM7

Further genes annotated to more specific terms (7):
SLC30A5 SLC30A6 SLC30A7 SLC39A12 SLC39A14 SLC39A5 TMEM163

GO term: zinc ion transmembrane transport
A process in which a zinc II ion is transported from one side of a membrane to the other by means of some agent such as a transporter or pore.
Identifier: GO:0071577
Synonyms: zinc II ion transmembrane transport; zinc ion membrane transport; zinc transmembrane transport
Parent terms: is a zinc ion transport; is a monoatomic cation transmembrane transport
Child terms with annotated genes: zinc ion import into organelle (8); zinc ion import across plasma membrane (10); zinc export across plasma membrane (1)
